Organism: Homo sapiens
Source: CellMarker 2.0
Tissue: Liver
Condition: Cholangiocarcinoma

Marker genes (7):
- PDCD1 (programmed cell death 1): experiment (PMID 34250753)
- CO3D: experiment (PMID 34250753)
- CD4 (CD4 molecule): experiment (PMID 34250753)
- FOPX3: experiment (PMID 34250753)
- CD5A: experiment (PMID 34250753)
- MO57: experiment (PMID 34250753)
- CD2 (CD2 molecule): experiment (PMID 35219893)

Cell type: T cell, Liver, Cholangiocarcinoma
Cell Ontology: CL:0000084
Papers: IDH Mutation Subgroup Status Associates with Intratumor Heterogeneity and the Tumor Microenvironment in Intrahepatic Cholangiocarcinoma. Advanced science (Weinheim, Baden-Wurttemberg, Germany) 2021 (PMID 34250753) | Single-cell Transcriptomic Architecture Unraveling the Complexity of Tumor Heterogeneity in Distal Cholangiocarcinoma. Cellular and molecular gastroenterology and hepatology 2022 (PMID 35219893)
